# endocytic recycling

Organism: Bos taurus
Source: Gene Ontology annotations
Aspect: biological process
Evidence codes: IBA biological aspect of ancestor; IEA electronic annotation; ISS sequence or structural similarity

The directed movement of membrane-bounded vesicles from endosomes back to the plasma membrane, a trafficking pathway that promotes the recycling of internalized transmembrane proteins.

Genes annotated directly (9):
- CCDC22 (coiled-coil domain containing 22): involved in, ISS; IBA
- EHD1 (EH domain containing 1): involved in, IEA; ISS; IBA
- MICALL1 (MICAL like 1): involved in, ISS; IBA
- RAB11B (RAB11B, member RAS oncogene family): involved in, ISS; IEA
- RAB13 (RAB13, member RAS oncogene family): involved in, IBA; IEA; ISS
- SNX17 (sorting nexin 17): involved in, IEA; ISS; IBA
- SNX27 (sorting nexin 27): involved in, ISS; IBA
- VPS35 (VPS35 retromer complex component): involved in, ISS; IEA
- VPS51 (VPS51 subunit of GARP complex): involved in, ISS; IBA; IEA

Genes annotated directly: involved in, IEA (16):
ANKRD50, ARF6, CCDC93, DENND1A, DYNC1LI1, LMTK2, RAB14, SEC16A, SEC23A, SNF8, STX16, VPS26C, VPS35L, VPS50, VPS53, VTI1A

Genes annotated directly: involved in, ISS (5):
- VPS26A (VPS26, retromer complex component A)
- SEC13 (SEC13 homolog, nuclear pore and COPII coat complex component)
- SNX4 (sorting nexin 4)
- MYO1D (myosin ID)
- VPS29 (VPS29 retromer complex component)

Genes annotated directly: involved in, IBA (10):
- DENND1C (DENN domain containing 1C)
- EHBP1L1 (EH domain binding protein 1 like 1)
- HGS (hepatocyte growth factor-regulated tyrosine kinase substrate)
- RAB11FIP4 (RAB11 family interacting protein 4)
- RAB17 (RAB17, member RAS oncogene family)
- RAB8A (RAB8A, member RAS oncogene family)
- RAB8B (RAB8B, member RAS oncogene family)
- SNX3 (sorting nexin 3)
- SNX30 (sorting nexin family member 30)
- WASHC1 (WASH complex subunit 1)

Genes annotated directly: involved in, IBA; IEA (6):
- EHD4 (EH domain containing 4)
- PTPN23 (protein tyrosine phosphatase non-receptor type 23)
- VPS52 (VPS52 subunit of GARP complex)
- ANKRD27 (ankyrin repeat domain 27)
- VAMP4 (vesicle associated membrane protein 4)
- DENND1B (DENN domain containing 1B)

Further genes annotated to more specific terms (9):
ERBIN, GRIP2, LRRC7, NSG1, RAB11A, RAB7A, SCRIB, SORL1, VPS13B

Identifier: GO:0032456
Synonyms: retrograde transport, endosome to plasma membrane
Parent terms: is a endosomal transport; is a vesicle-mediated transport to the plasma membrane
Child terms with annotated genes: slow endocytic recycling (2); endosome to plasma membrane protein transport (9)
